posterior paraventricular nucleus
Mus musculus (genes given as human orthologs), Harmonizome dataset Allen Brain Atlas Adult Mouse Brain Tissue Gene Expression Profiles

The posterior of the two nuclei paraventriculares thalami. (BRENDA Tissue and Enzyme Source Ontology, BTO_0002456)

Set type: tissue
Association: gene-tissue associations by differential expression of gene across tissues
Measurement: gene expression by in situ hybridization

High expression (678):
LEFTY2, STX5, HEXD, OXSR1, METTL27, SERPINB4, SNX29, KRT71, ZNF384, CBLN4, HMCN1, NPR1, AP2A2, SLC10A5, DNAJB13, SUCO, MAST1, CEBPG, AXIN2, SPSB3, MLYCD, SLC51B, OR2AG1, INSL6, TAF1,
LARP7, LYPD6, SLC25A37, SNX31, SLC26A9, SPMIP10, KLK14, INHBE, EXOC1, TTC19, CENPI, CEMIP2, GABBR1, HJV, ZNF423, MAD2L2, NECAB3, LHFPL3, FAM20A, LRRC3B, BMS1, PRDX4, SPATA18, SLITRK6, PGK2,
HPSE2, PAXX, TPH1, EPHA1, C11orf87, IKZF4, RUSC2, TACC3, C9orf50, GPR151, ADAM21, NDC80, DNAJC6, CTNNBIP1, HDAC9, PATL2, LRFN5, MGAT4A, MAP10, ODAD2, GAP43, CA9, CXCL6, SPG7, CMTM7,
CHST10, GSTO2, SUSD3, KCTD8, WFIKKN2, FABP1, COMMD9, OXR1, PPIL6, NADK, GALK2, CDHR4, GK5, HOOK1, LHFPL2, RSPO4, TOX3, CCNE1, SLC29A1, LAMC3, CCAR1, NWD2, TMEM87B, OTOS, GPATCH8,
MVD, UNC80, HAUS1, CHRNA3, UBE2E3, ZPLD1, TIMP2, TMEM150A, CPSF1, DNAL1, MXD1, PRKCQ, NUDT18, UPK3B, ANKRD34C, CFAP100, JPT2, ABHD16B, MAPT, REST, UBAP2, MORN4, MAP3K6, TEX47, C10orf53,
CHRNB2, USP35, CEP112, IFITM3, ZHX3, PCDHA3, CFAP141, APCS, MCUB, NXPH1, SNX33, MORF4L1, SCGB1A1, CACNB2, SLC22A16, VAV2, C4orf50, SNAP47, SDK2, DLC1, CTNNA3, BLTP1, LRRC8B, TSPAN4, ARMCX1,
SMIM5, DPYSL5, MYO3A, KCTD14, LTBP1, FOXJ1, DNASE1, EXOSC5, CFAP157, DDAH1, STK33, RSBN1L, HARBI1, DMXL1, ZSCAN26, MAOB, PDE6C, CCL4, GLCE, APOBEC3B, CIMIP4, CSPP1, SLC7A13, SOCS2, NEU4,
ADAMTS13, PGGT1B, BDNF, SPP2, SPMAP1, ILK, CCER1, OPRM1, RPL10, SEPTIN12, ZMYM6, MICOS13, DALRD3, NMNAT2, SHC3, TPD52, ROBO1, DSG2, TIMMDC1, FHOD3, PCED1B, PRIMPOL, SCRN1, WDFY1, RHBDD1,
DIXDC1, OR4C3, COL12A1, ACOT13, OXNAD1, CARS1, CUBN, AKR7A2, GGNBP2, RTP1, SPAG4, STARD6, SLC71A1, TTLL6, AMIGO2, ZP2, ARL4A, DDX18, LYPD8, CR1L, CPNE7, GABRA3, ANAPC7, PUDP, BDH2,
RAD23B, ANKRD61, GPR153, WRNIP1, NHLH2, PCDHA11, ACSL3, POLK, CIB3, CCDC28A, ARHGEF40, NOTCH4, SHISA9, CCDC157, TIMP3, WNT4, C20orf96, GBX2, IL12A, CBLN2, DNAAF3, SMARCA1, SNAPC5, SNX7, GSS,
USP53, CASTOR2, KLK10, SPG21, NTN3, CREG1, ARHGEF39, FUT7, CFAP54, SPDEF, SBK3, CIAO2A, E4F1, TENT5D, DNAH12, DNAI3, WWP2, TCF7L2, FZD5, RAC3, DOHH, PKMYT1, NCAPD3, OVGP1, LYPD6B,
ZWILCH, COLGALT1, MZF1, CHRNB3, GPR139, CFAP43, MEGF11, DVL1, MEIG1, CALB2, KLRD1, SLF1, GABBR2, FGF16, TTC27, ACOX1, PRND, RASL11A, URM1, USP4, NIPAL2, CCR8, CLEC18B, NEK6, WDR4,
HRH3, TGFB2, BIRC6, KCNJ12, EPB41L4A, KREMEN2, CRADD, CCDC57, MS4A3, NTSR2, ZBBX, AKR1E2, TRIM40, L1CAM, SLC6A18, KBTBD12, DYNLT4, ANO1, DRC11, NLGN3, PRDM9, CRB1, ZFX, NEURL2, SRP72,
ADGRF4, SLC5A9, ZCCHC18, SLC35B1, VRK1, SFXN1, TTC24, SCUBE3, MYO9A, BLOC1S2, NFKB2, EIF3I, ADH4, C2CD5, RAD50, GPR4, EEF1G, ARSK, PAMR1, CCDC134, FGF7, CYB5B, AKNA, CACNA2D4, SGMS2,
AMPH, GRM2, SULT1C2, ADGRA1, C22orf23, ARMC3, NTNG1, CTNNB1, SAV1, PCDHGB7, CASP6, FIGN, CASP2, SHISAL1, KCNG2, NT5C2, CFAP20DC, KIDINS220, HMMR, EDA2R, OSBPL5, ATF7IP2, ALDOB, DNAH6, TLCD4,
GABRA4, SLC6A7, FASN, CCT2, ABHD12B, MIMS2, DIPK1C, C1QTNF9B, FZD9, PSTPIP1, ULBP1, USH2A, TMTC4, PPP1R3D, BCDIN3D, CACNA1B, CYP2C18, SYCE3, HIGD1C, KPNA2, UGT2A2, CFAP161, GBP6, CNTNAP3, TLN2,
GBX1, RETREG1, IL18RAP, KREMEN1, DDX50, ADGRF1, ATOSB, CAPN10, EPB41L4B, CAPSL, ESYT2, NEK7, C1QTNF3, SERPINF2, TMEM190, SPOCK1, SNTB1, LRRC55, AJUBA, UQCRQ, GSK3B, GPR156, CDADC1, FBXW8, LRATD2,
MRGBP, AGFG1, GDPD2, DPEP2, VWA5B1, ADIPOQ, TNC, MMP8, STOML3, CYTH2, YARS2, KRT75, ALK, TMEM126B, AMBN, MME, TPST1, DZIP3, DSTYK, CYP51A1, ANKRD23, GPR179, GNG3, ZAP70, PRKAR2A,
NKTR, MYEF2, CEP128, MAU2, PCDHA5, RWDD3, MYH10, DPAGT1, TMEM150C, CYTIP, ALDH4A1, PLTP, TOX, RAB4A, STK25, EXOC3L4, SPATS2L, CXorf65, DNAH5, BLVRB, FAM178B, FERMT3, MC3R, HYOU1, ZNF428,
AK7, SEC24D, GIPR, GNA13, GPR19, PPP1R11, C7orf25, CKAP2, SAXO2, RB1CC1, KLF6, PTPDC1, EEF2KMT, TEDDM1, BPIFB4, CREBBP, GLRA3, LOC102723899, VSIR, MTNAP1, MAN2B2, ELF1, TMPO, STX3, PKD1L2,
PCNX4, MRGPRX2, ACTN2, DYNC1LI1, RAB3C, MORC3, NEURL3, CNTN4, PACRG, FLRT1, MB21D2, IK, ENKUR, RNASEK, TTLL9, KRIT1, GLI3, ZNF569, PGLYRP3, RNF8, STMN1, PARD6G, GUSB, RIMOC1, MRPS28,
ALPK1, SPTBN1, LINGO2, AKAP13, ZNF639, MSX1, RING1, CTRL, NT5DC3, GALR2, BACE2, RIMS2, GDPD5, NPHS1, ATAD3A, ZMYND19, SSPOP, NDP, PLXNC1, NDRG4, MGAT4C, PRPS1L1, BBS9, TUBGCP5, PCDH18,
PLEKHN1, FBXW11, RDH11, ATR, INPP4B, OGG1, MIF4GD, RNFT2, LGALS3BP, NPTX2, FAM8A1, DDHD1, POU4F3, TMEM222, CLIP1, GRID2IP, DCDC1, SLC4A3, NEDD9, SENP6, PLK4, METTL8, CFAP251, ATP13A5, ATG5,
PDS5A, AFF3, RPL13, CA5A, ZBTB4, DCTN1, ERO1B, PLEKHG1, MRRF, MRPL33, ANKRD13D, TM4SF20, LMAN1L, IFNE, PAPSS2, CHST3, LGALS3, CLYBL, INTS3, PDXK, PKIB, CSNK2A2, UNC5C, DENND1A, VSIG10L,
CRYBG1, LRTM2, C3orf52, ZBTB41, CALHM5, STOX2, DNAI4, TULP3, CLMN, SNAPC3, NALF1, UBE2T, ITLN1, STAG2, SCUBE2, SERTAD4, WNT5B, ODAD1, XBP1, NEXN, ELFN1, ZFHX4, XYLT2, ZNF780A, C5,
ZMYM2, CAMK2D, TEKT1, CD72, TTLL8, HSD17B6, CCL3L3, KCNH8, CNMD, LAMP3, LTN1, NOD2, ZNF174, RCN1, TRIM63, CDH24, ATP10A, RBM45, RIPOR2, NLRP9, NR2C2, ARHGEF5, PTP4A3, ETS1, CACHD1,
CDK10, LEF1, EXOC3, FARSA, ENDOG, UQCC2, STAU2, CYC1, GNL3L, LRFN2, CGREF1, FAAP100, SF3A3, TEKT4, BBX, CAPN6, CRYGD, SLC11A1, LIN37, SPX, TRUB1, LRRC46, CCDC89, PTPN14, LPO,
SCGN, GUCY2D, ZMAT4

Low expression (587):
TMEM213, CRTAP, SERTAD1, ETV3, CCKBR, PFN4, CRYGB, NDUFA8, KCNA10, TDO2, ADRB2, ADRA2A, TMEM140, CMTM3, CCR1, RRP36, PPIL4, C16orf78, CNTF, LOC728637, ZNF691, OLFML2B, HAO1, TSC22D2, CRBN,
SPATA21, AFP, TSLIG3A, IGF2BP3, SIPA1L1, CST9L, CDH26, GLTPD2, IGF2BP2, TEN1, ABCC1, NQO2, ZC3HC1, ARPP19, SIGMAR1, DKKL1, TMEM135, ROBO4, DSE, MZT1, GUCA2A, CLN8, MAPRE1, MS4A1, APOA2,
THAP12, THAP7, TST, ACER3, RUNDC1, GDNF, LSM4, ZMYND10, CSRNP2, LEFTY1, TMCO5A, ZNF583, RPA3, LENEP, ACTRT2, TMEM218, FAAP24, SSMEM1, GARIN1B, OTUD6B, RAB5IF, SRD5A2, ZBTB35, RYK, FAT4,
TMEM52B, UBAC1, KLHL31, EVC2, NCKAP1, AGFG2, HTRA1, FANCA, CXCR3, IRAK3, C8orf33, CTSE, C8A, PRR16, ITIH4, THRSP, LRRC8E, CREG2, SLC7A14, RPS20, PDCD11, IL11RA, RASL11B, TWF1, COL23A1,
CPLX4, TMEM101, KIF9, YRDC, ADCY3, SOST, DPF2, RAX, POFUT1, GGT6, BCL7B, PKIG, HMOX1, DELE1, OOSP2, ITIH2, MPPE1, CDC20, PRKCI, HBP1, STAB2, ANKLE2, CIMAP2, BORCS6, LXN,
PRSS22, OR5A1, COL14A1, APOB, CD4, RAB3D, DHDH, SLC19A3, ZIK1, ELMOD1, TM9SF2, COXFA4L3, LOC100505478, THG1L, PLAG1, CRISPLD2, FBXO2, WDR62, CEP57L1, CCDC80, UGP2, UBA1, HES6, DDX46, BRMS1,
TNNI3K, METRNL, INTS6L, DCUN1D3, CCPG1, FBXL18, GSTM5, SNRPB2, ERMP1, ZNF567, SP6, CLIP4, C21orf91, TGM1, ING4, CPA2, NELFE, PGM5, RPS4Y1, TSFM, KRT7, INTS7, TAS2R4, BLM, MBD3,
PRELID3A, STN1, NAALAD2, TRIM54, LRRC26, ATP2A3, GZMH, CENPQ, SLC2A12, XAF1, ATP6V1B1, TKTL2, TAS2R14, ILF2, NAPA, SCP2, GANC, FAABTP, ITPRID1, LIPI, SLC16A8, ROR2, VAMP4, GAD1, SLC16A14,
FKBP14, CCL2, ZNF711, SLC16A10, GPT, LAS1L, PTGIR, NABP2, MOCOS, MAIP1, CISD3, SLC28A2, PRKCSH, CYB561A3, FAM78A, MTHFD2, MAX, IGFN1, GPR152, B4GALT2, HTR3B, TRIM36, RBM20, KIFC1, NFKBIB,
BCR, CCR7, LYSET, HPSE, PIN4, POC5, ADAMTS7, RMND5B, VASN, C1QBP, ICAM4, ARPC2, SALL1, CD302, MMP19, HSPA14, CPN2, LIN54, GPR34, CBY2, HOXB9, PNKD, SMARCC1, SLC35B2, QPCT,
CIZ1, RNF207, SIAH3, SNRNP27, NOTCH2, DAPL1, TNFAIP3, HMG20B, THBS1, KIF2B, TDRD3, RNF19A, CCDC106, C16orf86, ARF4, POLR3C, AGTR1, DVL2, CCDC33, ZNF420, CD177, KNG1, TIPE2, SLC7A2, OR51D1,
KRT39, PARP14, MIDN, MUC6, DIPK2A, BOLA3, CAMK2G, RAPGEF4, ANO9, PABPC4, MOB1B, ALPL, RCOR1, PHTF1, LY86, ATP2B2, ZBTB18, PTGIS, HNRNPA2B1, ATG10, FOXG1, TMEM217, NASP, TNFRSF12A, STAC2,
TNNT3, UNC93A, C2CD4A, PRKAG3, OR51F2, SBNO1, NCSTN, INSM2, ARHGAP22, GPR155, NAA10, SPTY2D1, MPO, STUB1, SDCBP, GALNT11, SHKBP1, TGFBR3, KLK8, TUFT1, MLEC, AMER1, PLA2G4B, TMEM14C, RNF40,
ZNF48, SKIC3, VPS37B, MFAP2, TRAPPC2, TMC5, CTF1, ODF4, FGFR1OP2, CYB5R1, NIBAN1, DEPDC1, YJU2B, MTMR9, DIAPH3, LYSMD2, TOR1AIP1, SMYD1, KPLCE, SIX6, ABCA8, RAB19, MTF1, LGALS2, CHST15,
ZNF24, TBC1D12, HNF1B, DACT2, TMEM143, EDNRB, TYW1, FARS2, CTXN1, MEP1A, RNF213, SWSAP1, ACSL6, TRIM6-TRIM34, KRT34, PDZK1IP1, PAPOLA, C8orf82, SCAMP2, UGT2B10, BRIX1, HOXC5, UBE2E2, TMEM102, DTX3L,
TPST2, NUMA1, TPPP2, SLK, GPX6, TRH, PLXND1, FGD4, MMP2, CSTPP1, HEMK2, SLFNL1, PLSCR1, ZCWPW2, REL, NLRP6, CLDN23, NIFK, TFEC, COIL, CFAP299, SLC4A10, SLC6A15, TPK1, TAOK3,
DEPDC1B, ADAM11, SMO, TTN, DFFA, RAB3GAP2, USP51, CIMIP2B, HNRNPH2, PLEKHO1, SSBP2, TOPBP1, SLC45A3, IL17RD, ADGRA3, FOXO4, EGLN1, SLC7A6, CCL20, DMGDH, LYSMD1, ACTC1, TMEM205, POMC, IAPP,
AOX1, NEK2, DMRTA1, CCDC42, SHROOM4, TSTD1, CAND1, FGL2, SP7, TM9SF1, ARFRP1, LAMP5, DCUN1D4, VSX1, MEX3A, KIF16B, AUNIP, TSPO, KRT25, ZKSCAN8, APOBEC4, OMD, EIF3B, UBASH3B, KCNA3,
ADRA1A, ZCCHC8, RPF1, LIFR, PAX4, NUDT9, GRPEL2, UNC5A, PADI3, FGF20, KRT23, CYP1A2, DUOXA1, CACTIN, GDF9, FBXO22, KLHDC1, H2BC10, CD40LG, TRIM42, NFYB, SLC19A2, CFAP70, OARD1, SYAP1,
GTF3C4, MRPL52, EMID1, KPNA7, DNAH10, TRIB2, TBX19, NEUROD2, MRTO4, MED30, MFSD2B, CHRAC1, ZNF362, PSPN, HLA-A, HHIPL1, MTMR12, DMRT2, RYR2, KLC3, PHLDA2, RFC2, ATOX1, LDLRAP1, VAMP8,
SLC32A1, DNAJC5G, GFM2, PLPPR5, DNAJB14, PACRGL, QTMAN, EDN3, OR13D1, IKZF5, TLR8, HPD, PPM1J, SERINC3, MYO1F, CCDC9B, KCNRG, LYG1, ITGAE, ASIC5, SATB2, PUS10, TRNAU1AP, HSPB2, FRAT2,
PIGA, ENTR1, FUT1, P2RY2, RNASEH2A, CRABP2, DLGAP2, CMKLR1, YPEL5, GDF7, DRAM2, SSH1, C10orf71, MRPL53, SASH3, SOFU1, DHX29, OR13G1, GPBAR1, DLX2, NR1I3, FILIP1L, ZNF580, PHACTR1, MMP9,
ZNF710, TMEM60, GTF2F2, SYCN, AMBRA1, SPRED3, COPS7B, EIF1AX, ABCA6, SUGCT, MTR, LPP, SLC35F6, FOXD3, LRRC34, SEC31B, COL20A1, NEU2, DET1, SLC25A53, FOXB1, GCGR, FMN1, HAS2, BTN1A1,
GJA3, SMYD5, TMEM65, MRPL45, FBXO46, GATA4, GALK1, GDI2, SFTPD, TNFRSF1A, TAS2R46, POLR2H
